# cell proliferation in bone marrow (GO:0071838)

Organism: Homo sapiens
Source: miEAA, GO Annotations indirect mature

microRNAs (1):
hsa-miR-335-5p
